# WP446 MAPK Cascade

Organism: Rattus norvegicus
Source: miEAA, miRWalk Pathways mature

microRNAs (3):
rno-miR-24-3p, rno-miR-26a-5p, rno-miR-290
